Organism: Homo sapiens
Source: miEAA, miRTarBase mature

microRNAs (20):
- hsa-let-7a-5p
- hsa-let-7b-5p
- hsa-miR-1324
- hsa-miR-18a-5p
- hsa-miR-190a-3p
- hsa-miR-2115-3p
- hsa-miR-24-3p
- hsa-miR-26b-5p
- hsa-miR-361-5p
- hsa-miR-3927-5p
- hsa-miR-4487
- hsa-miR-454-5p
- hsa-miR-4633-3p
- hsa-miR-4802-5p
- hsa-miR-5011-5p
- hsa-miR-6500-5p
- hsa-miR-6514-5p
- hsa-miR-652-5p
- hsa-miR-6874-5p
- hsa-miR-8076

microRNA set: HSF2
